CNTN6 (Homo sapiens): relations recorded in MSigDB transcription factor motif sets

CNTN6 has its expression controlled by AHR; CUX1; DDIT3; ESRRA; GATA1; GATA3; GFI1; HNF4A; LEF1; MYOD1; NFE2L2; NHLH1; NKX2-1; PAX4; PAX8; POU1F1; POU2F1; POU6F1; REPIN1; RORA; STAT1; TCF3; TEAD1; TEF; TFCP2.
CNTN6 has its expression controlled by ZEB1.